Set: synaptic transmission, glutamatergic (GO:0035249)
Species: Caenorhabditis elegans
Database: WormEnrichr library GO Biological Process AutoRIF
Set type: genes linked to the term through PubMed papers that mention both

Genes (24):
- glr-1 (Glutamate receptor 1)
- crt-1 (Calreticulin)
- sol-1 (Suppressor of lurcher protein 1)
- gpa-3 (Guanine nucleotide-binding protein alpha-3 subunit)
- glr-2 (Glutamate receptor 2)
- rgs-3 (RGS domain-containing protein;Regulator of G-protein signaling rgs-3)
- cni-1 (Protein cornichon homolog 1)
- avr-15 (Ig-like domain-containing protein;Neurotransmitter-gated ion-channel transmembrane domain-containing protein)
- ckk-1 (Calcium/calmodulin-dependent protein kinase kinase)
- daf-16 (Forkhead box protein O)
- unc-43 (Calcium/calmodulin-dependent protein kinase II association-domain domain-containing protein;Calcium/calmodulin-dependent protein kinase type II)
- eat-4 (Major facilitator superfamily (MFS) profile domain-containing protein;putative vesicular glutamate transporter eat-4)
- nlp-9 (Neuropeptide-Like Protein)
- nmr-1 (LITAF domain-containing protein)
- F46C5.9 (WD_REPEATS_REGION domain-containing protein)
- crh-1 (CREB homolog crh-1)
- nlp-1 (Neuropeptide-like protein 1)
- acr-18 (AcetylCholine Receptor)
- sol-2 (CUB domain-containing protein)
- cmk-1 (Calcium/calmodulin-dependent protein kinase type 1)
- emb-27 (Cell division cycle protein 16 homolog)
- unc-29 (Acetylcholine receptor subunit beta-type unc-29)
- npr-18 (Neuropeptide receptor 18)
- acr-16 (Acetylcholine receptor subunit alpha-type acr-16)
